Kinase: MAPKAPK5 (MAPK activated protein kinase 5)
Organism: Homo sapiens
Source: KEA3, PhosD.All library
Content: substrates predicted by PhosD

Predicted substrates (1160):
ABCA1, ABCC1, ABCE1, ABI1, ABL1, ABR, ACTN1, ACTN2, ACVR1B, ACVR2A, ADAR, AIMP1, AIRE, AKAP1, AKAP13, AKAP17A, AKAP7, AKT1, AKT2, ALK, ALYREF, AMFR, ANK2, ANKRD2, ANKRD28,
APBB1, APBB2, APC, APPL1, APPL2, APTX, ARF1, ARF5, ARF6, ARFRP1, ARHGAP9, ARHGDIA, ARHGEF17, ARHGEF2, ARHGEF3, ARHGEF7, ARID1A, ARID4B, ARIH1, ARIH2, ARK2C, ARL3, ARL5B, ARRB1, ARRB2,
ASAP1, ASB2, ATF7IP, ATM, ATP5F1B, ATR, AURKA, AURKB, AXL, BACH1, BAG1, BAG6, BAIAP2L1, BARD1, BCAM, BCAR1, BCAR3, BCL3, BCR, BIN1, BIRC3, BIRC7, BIRC8, BLK, BLM,
BLNK, BMI1, BMPR1A, BMPR2, BMX, BRAF, BRCA1, BRD7, BRD8, BSPRY, BTBD2, BTK, BTRC, BUB1B, CACNB2, CADPS2, CALU, CAMK2B, CAMK2D, CAMK2G, CAMKK2, CAND1, CAPN1, CAPN2, CAPN3,
CAPNS1, CASKIN1, CBL, CBLB, CBLC, CCAR1, CD19, CD2AP, CD33, CD4, CD79A, CD8A, CDC20, CDC42, CDK1, CDK12, CDK16, CDK2, CDK4, CDK5, CDK6, CDK7, CDK8, CDK9, CDKL2,
CDKN2A, CDKN2C, CETN1, CETN2, CFTR, CHD1L, CHD3, CHD8, CHEK1, CHEK2, CHFR, CHUK, CILK1, CLK1, CLK3, CLPX, CNKSR1, CNOT4, CNOT9, CNTN2, COP1, COPB1, COPB2, COPG1, COPS2,
COPS3, COPS4, CORO1C, CORO2A, CPNE7, CPSF4, CPSF6, CREBBP, CRK, CRKL, CSDE1, CSE1L, CSF1R, CSK, CSNK1A1, CSNK1D, CSNK1E, CSNK2A1, CTNNB1, CTNNBL1, CTNND1, CTTN, CUL1, CUL2, CUL3,
CUL4A, CUL4B, CUL5, CUL7, CUL9, CXXC1, DAB2, DAB2IP, DAPK1, DAPK3, DAXX, DBNL, DCAF1, DCAF7, DCC, DCUN1D1, DDB1, DDX17, DDX20, DDX21, DDX24, DDX39B, DDX3X, DDX42, DDX5,
DEK, DHX15, DHX9, DICER1, DIDO1, DLG1, DLG2, DLG3, DLG4, DNAAF5, DNAH5, DNAJA1, DNAJA2, DNAJB1, DNAJB11, DNAJB2, DNAJB6, DNAJC13, DNAJC3, DNAJC5, DNAJC7, DNM1, DNM2, DNMT3A, DNMT3B,
DOCK4, DOCK9, DOK1, DOK2, DOK3, DOK4, DOK5, DOK6, DRG1, DSG1, DTX1, DTX3L, DVL1, DVL2, DYNC1I1, DYRK1A, DYRK1B, DYRK2, DZIP3, E2F1, E2F7, ECT2, EEA1, EED, EEF2,
EEF2K, EFTUD2, EGFR, EHMT1, EHMT2, EIF2AK2, EIF2AK4, EIF2S1, EIF3A, EIF3B, EIF3E, EIF3G, EIF3I, EIF3K, EIF3M, EIF4A1, EIF4A3, EIF4B, EIF5A, EIF5B, ELAVL1, ELF4, ELK1, ELK3, ELK4,
ELMO2, ELP2, ENAH, EP300, EP400, EPB41, EPHA2, EPHA3, EPHA8, EPHB1, EPHB2, EPOR, EPRS1, ERBB2, ERBB4, ERCC3, ERCC6, ERF, ERG, ETS1, ETS2, ETV6, EWSR1, EXOSC1, EXOSC4,
EXOSC6, EXOSC7, EXOSC8, EXOSC9, FASN, FAU, FBXO42, FBXW4, FBXW8, FCGR1A, FCGR2B, FEM1B, FGD6, FGFR2, FGR, FHL1, FHL2, FHL3, FLI1, FLNA, FLNB, FLNC, FLT1, FLT3, FMR1,
FN1, FNBP1, FOXG1, FOXH1, FOXL2, FOXO1, FOXO3, FOXO4, FRK, FRS2, FUS, FYB1, FYN, G3BP1, G3BP2, GAB1, GAB2, GARS1, GEMIN5, GIT2, GNB1, GPN1, GPS1, GRAP2, GRB10,
GRB2, GRB7, GRK2, GRK5, GRWD1, GSK3A, GSK3B, GTF2E1, GTF2E2, GTF2H1, GTPBP4, GZF1, H1-1, H1-10, H1-2, HCK, HDAC6, HDLBP, HECW1, HECW2, HELLS, HGS, HIC1, HIPK1, HIPK2,
HIPK3, HLA-B, HLTF, HMGB1, HNRNPA0, HNRNPA1, HNRNPA2B1, HNRNPC, HNRNPD, HNRNPF, HNRNPH1, HNRNPK, HNRNPL, HNRNPM, HNRNPU, HNRNPUL1, HNRNPUL2, HPCA, HRAS, HSF1, HSF2, HSF2BP, HSF4, HSP90AA1, HSP90AB1,
HTT, HUWE1, IBTK, ICAM1, IFI16, IFNAR1, IGF1R, IGF2BP1, IGF2BP3, IGSF8, IKBKB, IKBKE, IL27RA, IL7R, ING1, ING2, ING3, ING4, ING5, INO80, INPP5D, INPPL1, INSR, IPO13, IPO4,
IPO5, IPO9, IRF1, IRF2, IRF3, IRF5, IRF7, IRF8, IRS1, IRS4, ISG15, ITCH, ITK, ITSN1, ITSN2, JAK1, JUP, KARS1, KAT2A, KAT2B, KAT6A, KATNA1, KBTBD7, KCNA5, KCND3,
KCNIP3, KCNJ12, KCTD17, KCTD2, KCTD5, KDM1A, KDR, KEAP1, KHDRBS1, KIT, KMT2A, KMT2C, KMT2E, KPNA2, KPNA4, KPNB1, KRAS, KSR1, KSR2, L3MBTL1, LASP1, LATS1, LATS2, LCK, LCP1,
LCP2, LIFR, LIG4, LIMK1, LIMS1, LIN28A, LLGL1, LNX2, LRIG1, LRRK1, LRRK2, LRSAM1, LSR, LTK, LYN, LZTR1, MAK, MAP2K1, MAP2K2, MAP2K4, MAP2K6, MAP2K7, MAP3K1, MAP3K10, MAP3K11,
MAP3K14, MAP3K2, MAP3K3, MAP3K4, MAP3K5, MAP3K7, MAP3K8, MAP4K1, MAPK1, MAPK10, MAPK11, MAPK12, MAPK13, MAPK14, MAPK15, MAPK3, MAPK4, MAPK6, MAPK7, MAPK8, MAPK8IP1, MAPK8IP2, MAPK8IP3, MAPK9, MAPKAPK2,
MAPKAPK5, MAPKBP1, MARCHF5, MARCHF7, MAST1, MATR3, MCM5, MCRS1, MDC1, MDM4, MET, METAP2, MEX3B, MGRN1, MIB1, MIB2, MID1, MID2, MKNK1, MKNK2, MKRN1, MKRN3, MLH1, MMS19, MNAT1,
MNDA, MRPS5, MRPS9, MRTFA, MSL2, MST1R, MTHFSD, MTOR, MTPN, MTREX, MUL1, MYL9, MYLIP, MYO1E, N4BP2, NABP2, NAV1, NBN, NCAM1, NCAPG, NCK1, NCK2, NEBL, NEDD4L, NEDD8,
NEDD9, NEK2, NEK6, NEK9, NEURL1, NF1, NFATC1, NFATC2, NFATC3, NFATC4, NFKB1, NFKB2, NFKBIA, NFKBIE, NFX1, NIN, NLK, NMI, NOMO2, NONO, NOTCH1, NOTCH3, NOTCH4, NOXA1, NPM1,
NPM3, NRAS, NSD2, NSD3, NTPCR, NTRK1, NTRK3, NUAK1, NUAK2, NUB1, NUCLEOLIN, NUMB, NUP214, NUP50, NVL, NXF1, NXPE4, OBSL1, OSBPL1A, OSTF1, PA2G4, PAAF1, PABPC1, PACSIN3, PAK2,
PALS2, PAN2, PAN3, PAPPA2, PASK, PATZ1, PAX2, PAX3, PAX5, PAX6, PBK, PCBP1, PCBP2, PCBP3, PCDHA4, PCGF2, PDCD6, PDE6D, PDGFRA, PDGFRB, PDLIM7, PDPK1, PECAM1, PELO, PEX10,
PHC1, PHF1, PHF14, PHF20, PHKG2, PHLDA1, PIAS1, PIAS2, PIAS3, PIAS4, PIK3CA, PIK3CB, PIK3R1, PIK3R2, PIM1, PJA2, PKMYT1, PKN1, PLA2G4A, PLCB1, PLCG1, PLD1, PLEKHA5, PLEKHO1, PLK1,
PLK3, PML, PMS2, POLR2H, POT1, PPARGC1A, PPFIBP1, PPIL4, PPP1R10, PPP1R13L, PPP1R8, PPP2R1A, PPP2R2A, PPP2R2B, PPP3R1, PRAM1, PRKAA1, PRKAA2, PRKACA, PRKACB, PRKACG, PRKCA, PRKCD, PRKCE, PRKCI,
PRKCQ, PRKCZ, PRKD1, PRKDC, PRKG1, PRKN, PRMT2, PRP4K, PRPF4, PSG2, PSG9, PSMA1, PSMA2, PSMA3, PSMA4, PSMA5, PSMA7, PSMC1, PSMC2, PSMC3, PSMC3IP, PSMC4, PSMC5, PSMC6, PSMD1,
PSMD10, PSMD11, PSMD12, PSMD2, PSMD6, PSTPIP1, PTBP1, PTK2, PTK2B, PTPN11, PTPN13, PTPN14, PTPN4, PTPN6, PTPRB, PTPRF, PTPRG, PTPRJ, PTPRK, PTPRO, PTPRS, PXN, QKI, RAB13, RAB25,
RAB2B, RAB38, RAB3B, RAB4A, RAB9A, RABEPK, RAC1, RAC2, RACK1, RAD18, RAD23A, RAD23B, RAD51, RAD54B, RAD54L2, RAE1, RAF1, RALA, RAN, RANBP2, RANBP6, RANGAP1, RAP1A, RAP1B, RASGRF1,
RASGRP3, RASL12, RAVER1, RBBP4, RBBP5, RBBP6, RBBP7, RBCK1, RBM10, RBM15, RBM39, RBM4, RBM8A, RBPJ, RBX1, RCHY1, RCN2, REL, RELA, RELB, RET, RFC1, RFC3, RFC4, RFC5,
RFFL, RFWD3, RFX1, RGS3, RHEBL1, RHOA, RHOG, RHOJ, RIGI, RING1, RIOK3, RIPK1, RIPK2, RIPK3, RMND5B, RNF10, RNF103, RNF11, RNF111, RNF115, RNF125, RNF126, RNF128, RNF13, RNF130,
RNF141, RNF144B, RNF167, RNF168, RNF181, RNF185, RNF2, RNF20, RNF34, RNF39, RNF5, RNF8, RNPS1, RPA1, RPA2, RPA3, RPH3AL, RPL23A, RPL8, RPS11, RPS2, RPS24, RPS27A, RPS28, RPS3,
RPS6KA1, RPS6KA2, RPS6KA3, RPS6KA4, RPS6KA5, RPS6KA6, RPS6KB1, RPS6KC1, RPTOR, RRAD, RRAS2, RSPH14, RUNX1, RUNX2, RUVBL1, RUVBL2, RWDD3, RYK, RYR1, RYR2, S100A1, S100A10, S100A11, S100A2, S100A4,
S100A6, S100A8, S100B, SAFB, SAFB2, SARS1, SASH3, SCAF11, SETDB1, SF1, SF3B1, SF3B2, SF3B4, SFPQ, SGK1, SH2B2, SH2D1A, SH2D3C, SH2D4A, SH3BP2, SH3GL2, SH3GL3, SH3KBP1, SH3RF1, SH3RF2,
SHANK3, SHC1, SHC3, SHPRH, SIK1, SKIC8, SKP1, SLA, SLA2, SMAD1, SMAD2, SMAD3, SMAD4, SMAD5, SMAD6, SMAD7, SMAD9, SMARCA2, SMARCA4, SMARCAD1, SMARCC1, SMG1, SMN1, SMNDC1, SMURF1,
SMURF2, SNCAIP, SNIP1, SNRNP200, SNRNP70, SNTA1, SNTB1, SNX18, SOCS1, SOCS6, SORBS1, SORBS2, SORBS3, SOS1, SPAG9, SPI1, SPIB, SPOP, SPTA1, SPTAN1, SPTBN1, SQSTM1, SRC, SRCAP, SREK1,
SRI, SRPK1, SRPK2, SRPK3, SRSF1, SRSF10, SRSF11, SRSF2, SRSF3, SRSF4, SRSF5, SRSF6, SRSF7, SRSF9, STAP1, STAP2, STAT1, STAT3, STAT5A, STAT5B, STAT6, STIP1, STK11, STK35, STK38,
STK4, STRAP, STUB1, SUMO1, SUMO2, SUMO3, SUMO4, SUPT6H, SYK, SYNCRIP, SYT1, SYVN1, TAF1, TAF1C, TAF3, TAF5, TAF5L, TARDBP, TARS2, TBC1D4, TBK1, TBL1XR1, TBP, TDP2, TEC,
TEK, TEP1, TES, TFCP2, TFDP1, TGFB1I1, TGFBR1, TGFBR2, TIAL1, TLK1, TNIK, TNK2, TNKS2, TNPO3, TNRC6A, TNRC6B, TNS4, TOE1, TOP2A, TOP2B, TOPORS, TP53, TP53BP2, TP53RK, TP63,
TP73, TPR, TRAF2, TRAF3, TRAF4, TRAF5, TRAF6, TRAP1, TRIM11, TRIM21, TRIM23, TRIM24, TRIM25, TRIM27, TRIM28, TRIM29, TRIM32, TRIM33, TRIM39, TRIM41, TRIM5, TRIM54, TRIM55, TRIM59, TRIM63,
TRIM72, TRIM8, TRIP10, TRIP13, TRIP6, TRPV1, TRRAP, TSC2, TSG101, TSSK3, TTC3, TTI1, TTI2, TTK, TTN, TXNIP, TYK2, U2AF1, U2AF2, UBA52, UBASH3A, UBASH3B, UBB, UBD, UBE2A,
UBE2B, UBE2C, UBE2D1, UBE2D2, UBE2D3, UBE2G1, UBE2G2, UBE2I, UBE2J1, UBE2K, UBE2L3, UBE2M, UBE2N, UBE2V1, UBE2V2, UBE2Z, UBE4B, UBL4A, UBL5, UBQLN2, UBXN1, UHRF1, UHRF2, UNC119, UNC5C,
UPF3B, USP14, USP22, USP25, USP39, USP49, USP5, USP9X, UTRN, VAC14, VASP, VAV1, VAV2, VAV3, VCAM1, VCP, VRK1, VRK2, WAS, WDCP, WDR17, WDR26, WDR33, WDR43, WDR48,
WDR5, WDR62, WDR75, WDR77, WDR83, WIPI2, WNK1, WRN, WWP1, XIAP, XPO1, XPO5, XRCC6, YBX1, YBX3, YES1, ZAP70, ZBTB1, ZBTB16, ZBTB2, ZBTB25, ZBTB7A, ZC3HAV1, ZDHHC17, ZMIZ1,
ZMYND11, ZNF106, ZNF423, ZNF521, ZNRF1, ZNRF2, ZNRF3, ZNRF4, ZRSR2, ZYX
